SOX4 (SRY-box transcription factor 4)
Homo sapiens, TransmiR v3, literature

Activated microRNAs (7):
- hsa-mir-19a: VCaP;LNCaP, ChIP, Luciferase reporter assay; PMID 31238254
- hsa-mir-20a: VCaP;LNCaP, ChIP, Luciferase reporter assay; PMID 31238254
- hsa-mir-92-1: VCaP;LNCaP, ChIP, Luciferase reporter assay; PMID 31238254
- hsa-mir-17: HEK-293T;T84, ChIP, Luciferase reporter assay; VCaP;LNCaP, ChIP, Luciferase reporter assay; PMID 34927777, 31238254
- hsa-mir-19b-1: VCaP;LNCaP, ChIP, Luciferase reporter assay; PMID 31238254
- hsa-mir-18: VCaP;LNCaP, ChIP, Luciferase reporter assay; PMID 31238254
- hsa-mir-1269a: PMID 25872451

Repressed microRNAs (2):
- hsa-mir-31: feedback loop; PMID 25644061
- hsa-mir-129-2: feedback loop; PMID 27831649
